Organism: Danio rerio
Source: Gene Ontology annotations
Aspect: biological process
Evidence codes: IGI genetic interaction; IMP mutant phenotype

Genes annotated directly (6):
- hoxb1b (homeobox B1b): acts upstream of or within, IMP PMID:24449840
- foxl2b (forkhead box L2b): acts upstream of or within, IMP PMID:36341978
- rfng (RFNG O-fucosylpeptide 3-beta-N-acetylglucosaminyltransferase): acts upstream of or within, IMP PMID:18191121
- zic4 (zic family member 4): acts upstream of or within, IMP PMID:18191121
- lmx1bb (LIM homeobox transcription factor 1, beta b): acts upstream of or within, IGI with ZFIN:ZDB-MRPHLNO-050824-3, ZFIN:ZDB-MRPHLNO-050824-4 PMID:18191121
- wnt1 (wingless-type MMTV integration site family, member 1): acts upstream of or within, IMP PMID:18191121

GO term: fourth ventricle development
The process whose specific outcome is the progression of the fourth ventricle over time, from its formation to the mature structure. The fourth ventricle is an irregularly shaped cavity in the rhombencephalon, between the medulla oblongata, the pons, and the isthmus in front, and the cerebellum behind. It is continuous with the central canal of the cord below and with the cerebral aqueduct above, and through its lateral and median apertures it communicates with the subarachnoid space.
Identifier: GO:0021592
Parent terms: is a animal gross anatomical part developmental process; part of ventricular system development; part of hindbrain development
